Organism: Mus musculus
Source: Mouse Genome Informatics, Mammalian Phenotype annotations of single-gene genotypes

Genes whose perturbation gives this phenotype (5):
- Aldh1l1 (aldehyde dehydrogenase 1 family, member L1): Aldh1l1<tm1a(KOMP)Wtsi>/Aldh1l1<tm1a(KOMP)Wtsi> PMID:31624291
- Aldh7a1 (aldehyde dehydrogenase family 7, member A1): Aldh7a1<tm1d(EUCOMM)Hmgu>/Aldh7a1<tm1d(EUCOMM)Hmgu> PMID:32969477
- Dao (D-amino acid oxidase): Dao<G181R>/Dao<G181R> PMID:8100053
- Pdxp (pyridoxal (pyridoxine, vitamin B6) phosphatase): Pdxp<tm1.2Ango>/Pdxp<tm1.2Ango> PMID:30327125
- Slc25a32 (solute carrier family 25, member 32): Slc25a32<em2Liliu>/Slc25a32<em2Liliu> PMID:35727412

Further genes annotated to more specific terms (2):
Acads Slc38a4

Phenotype: decreased glycine level
reduction in the amount of glycine, the simplest (and the only achiral) proteinogenic amino acid that has a single hydrogen atom as its side chain
Identifier: MP:0030659
Synonyms: reduced glycine level
Parent terms: is a decreased amino acid level; is a abnormal glycine level
Child terms with annotated genes: decreased circulating glycine level (3)
